Organism: Mus musculus
Source: miEAA, miRWalk Pathways mature

microRNAs (2):
- mmu-miR-29a-3p
- mmu-miR-29b-3p

microRNA set: WP238 Osteoblast
